Organism: Homo sapiens
Source: ChEA3 tissue library, skin
Content: genes co-expressed with the factor in samples of this tissue

Co-expressed genes (300):
JUNB, SLC25A25, ZFP36, NR4A1, DUSP1, JUN, ARC, ITPKC, PIM3, RHOB, ATF3, CH507-42P11.8, OVOL1, FOSB, KLHL21, PPP1R15A, NRARP, HAS1, NFKBIA, IER2, PER1, DUSP8, DUSP2, ITPRIP, SOCS3,
ZC3H12A, TMEM238L, GADD45B, RASD1, RNF225, CEBPA, BTG2, NR4A2, SLC10A6, PIM1, ETS2, JUND, SACK1G, MAFK, CRY2, SDR9C7, RALGDS, KLF4, KDM6B, TENT5B, ATG2A, TRIB1, MIDN, HSPA1B, TNRC18P1,
IER5, TBC1D10A, CRB3, TNFAIP3, SYCN, HIP1R, KRT23, CRYBG2, DNAJB1, HSPB8, ACP7, FBXW4P1, STX11, NDEL1, RNF223, SOWAHC, USP2, MYC, PLK3, EPHB3, VPS37B, NR1D1, IL20, DEDD2, AP000322.53,
CH507-396I9.3, LCE1A, RNASE7, DEFB103A, TRPV3, FCHSD1, RELT, KLF2, GSX2, ELL, MARK2P8, BAIAP2, IFFO2, PYDC1, MFSD2A, WNT3A, TPPP2, MAFG, C7orf57, DEFB103B, GRB7, NWD2, PNP, DMKN, C15orf62,
EFNA3, SDCBP2, XKRX, PFKFB3, RP11-18M17.1, IL36R, KCTD11, IL17RC, NLRP10, LCE1C, HS3ST6, AC091813.2, USP36, CYP4F22, FKBP15, CCDC9, SCNN1B, AC138647.1, PPP1R1B, NEU2, EPHA2, RP11-118B18.3, RNF39, CEBPD, PRSS22,
MEF2D, KLF6, ADAD1P2, SLC66A2, CAMSAP3, ARHGEF10L, EPS8L1, CASZ1, RP11-98L5.5, DENND1C, GTPBP1, OACYLP, RP4-756H11.4, THBD, ZBTB7B, KLK9, SPATA2L, KRT80, B4GALNT3, GRHL3, LCE1B, KCNJ18, HSPA1A, LYPD3, HNRNPA1P27,
C11orf96, LL0XNC01-131B10.2, LCE4A, PLEKHM1, TMPRSS13, ACTR3BP4, DEGS2, HBEGF, LCE3E, PHLDB3, CLTB, PLCXD2, TOM1, KIFC3, EFNA1, NR4A3, CLDN17, VN1R69P, LCE2D, MARK2P6, MAP1LC3A, MAB21L4, ZSWIM4, IL34, SMAD7,
TOM1L2, SCX, SPTBN2, GLTPD2, MBD1, ARHGEF34P, SMCR8, ADAT3, ZNF750, METRNL, BRD1, PKP3, SBSN, TICAM1, AVPI1, EVPL, CDKN1A, IFNL4, PSAPL1, LCE1D, CYSRT1, VSIG8, KDM5C, NBEAL2, ALOX12,
BAG1, CEBPB, RRAD, FURIN, H1-10, ARHGEF5, MROH1, ABHD16B, PPFIA3, DNASE1L2, CDC42BPG, NFIL3, SNRK, GJB4, TMEM63C, TSNARE1, KCNK7, KLC3, PPL, LCN6, CTD-2410N18.5, BCRP8, GGT6, ATP6V1B1, RP1-43O17.2,
NKPD1, RNF222, PELI1, TMEM86A, TIPARP, KB-1410C5.1, GPR42, SLC37A2, CDC34, TRIM29, BHLHE40, KRT17P6, TACC2, RHOV, ZNF57, LCE2C, LOC440461, AMN, FBRS, RNF19B, CDC42EP4, LCE1F, AP5B1, DLL1, CH507-9B2.1,
MARK2, RP11-314N13.10, PTF1A, KRT78, HDAC5, RAB40C, MYH14, SMURF1, OTUB2, PRR9, EGR4, MCCD1P2, SULT2B1, GCOM1, EPN2, RP11-22N12.2, HCAR2, FOSL2, ILRUN, FZD10, SLCO4A1, CHMP4BP1, PLA2G4B, MIB2, FOSL1,
YRDC, GPT, UBAP1, OR10AH1P, MAPRE3, SPNS2, ARMC5, SERTAD1, IRX3, OGDH, IPPK, PPP1R13L, SH3GLB2, CST6, ZNF316, LIPE, KCNK1, PKP1, AZGP1, EDN2, MAP3K8, KLHL25, KCTD5, CITED2, GJB3

Transcription factor: CSRNP1 (cysteine and serine rich nuclear protein 1)
